Organism: Homo sapiens
Source: Harmonizome dataset DISEASES Text-mining Gene-Disease Association Evidence Scores
Set type: disease
Association: gene-disease associations from automated text-mining of biomedical literature
Measurement: association by text-mining

Genes (219):
ASRGL1, BCR, CD19, ABL1, CD7, CD34, DNTT, TOM1, KMT2A, CD33, CD22, TAL1, FLT3, CHL1, WWC2, GIPC2, FPGS, AKAP17A, ASPNAT, PBX1, HPRT1, CR1, EVPL, GNG12, ETV6,
DHFR, HMCES, TCF3, CHFR, FOLR3, HRAS, CCNC, ADA, SEMA4C, ETV7, GLOD4, MED10, CXCR5, CDKN2A, CD5, MPO, MLLT3, GIPC3, HLA-A, MTHFR, CCR9, CDX4, NOMO1, TLX3, CD2,
PARP9, ST8SIA6, RAP1GDS1, CCL25, PEBP4, IL2, STRBP, CDKN1C, HLA-C, SSBP2, RGS19, TPRG1L, FOLR2, AP2M1, IL3, RUNX1, ASNS, OAT, CIAPIN1, RIN1, NR3C1, C1QBP, WWC1, CSF2, ABCC3,
ST8SIA1, CD4, PRAME, NUMB, TYMS, HLA-DRB1, BIRC7, CXCL13, SHMT1, MAPRE2, MIXL1, DCC, PSMB5, FUT4, TK1, DLX4, IL2RA, MX2, SARS1, PLAAT4, NCAM1, TP53, KLRA1P, CRKL, ABCB1,
GEMIN4, B2M, DDN, ALB, FBXW7, LDHC, ACP3, LMO2, CTPS1, LDB1, BCL2L11, BIRC5, MME, STEAP1, EIF3A, FBXO17, HPGDS, NRAS, ABCG2, GGT2P, GSTA3, GSTA2, GSTA4, CNTFR, MNDA,
PPP1R13L, SIGLEC10, PIGA, VANGL2, GSTA1, IFNA1, DVL3, CD3G, LEF1, ZNF382, GIPC1, LMO1, TOP1, MIR221, CTSA, BACH2, NNAT, CD1A, KRAS, ABL2, LYL1, NT5C2, TMEM132D, FER, LPO,
LTA, HRC, STIL, SERPINB8, B4GALNT1, POMP, CCL3L1, MYO6, ITGAM, NALF2, DCK, GGT1, CSF3, DYNC1H1, ADD2, BCL2, GH2, CD9, IL4, ZNF436, TPMT, IGH, IL7, NOTCH1, CD58,
DNAJA1, NUP214, NTRK3, TXN, PEG10, CCNE2, POLL, HLA-DRB4, RUNX3, ABCB4, CD38, MYC, LCK, NADK, CDX1, LDHAL6B, WT1, PREB, HVCN1, RAG2, MTOR, ETS1, HLA-DRB5, SPI1, PANX1,
KLK10, CDAN1, PDLIM7, APPL1, PTK7, MNX1, TYRO3, HSPA4L, CDK4, LDHA, CDKN2B, MTR, CDX2, DDR1, THBS2, CR2, FGA, TNF, CDK2

Set: acute lymphocytic leukemia
A lymphoblastic leukemia that is characterized by over production of lymphoblasts. (Human Disease Ontology, DOID_9952)
